Organism: Homo sapiens
Source: Harmonizome dataset CTD Gene-Chemical Interactions
Set type: chemical
Association: gene-chemical associations by manual literature curation
Measurement: association by literature curation

Genes (13):
TNF, NFKBIA, BCL2, ALB, IL6, CASP9, RELA, CASP3, STAT3, POMC, ACTA2, TGFB1, BAX

Set: saikosaponin
Link: http://ctdbase.org/detail.go?type=chem&acc=C025759
